REST (RE1 silencing transcription factor)
Homo sapiens, ChEA3 tissue library, urinary

Content: genes co-expressed with the factor in samples of this tissue

Co-expressed genes (300):
BOD1L1, EPM2AIP1, N4BP2, ARID4B, RO60, ZNF502, ZNF197, SENP7, GOLGB1, TTC14, PPIG, LARP1B, GOLGA4, UBXN4, ZNF148, SETD2, TIA1, EBLN2, STAM2, RSF1, MYNN, SMARCAD1, CCDC191, REV1, YTHDC1,
EML4, SESTD1, ZNF660, BAZ2B, CENPC, SKIL, SEPTIN11, RBMS1, ZNF827, AC026348.1, RP11-102M11.1, FNBP1L, ZNF141, BBX, KCNMB2, TSGA10, LRRFIP1P1, RFX3, GCC2, ZNF518B, AC073410.1, CLHC1, RPS15AP10, RCOR3, RSBN1,
RP11-271C24.3, BMPR1B, ZNF501, C1QTNF7, PRPF38B, ROCK2, AASDH, CRBN, DCUN1D1, ZC3H11A, TMEM184C, MAN1A2, SOS1, DHX36, ZNF654, TRMT13, CWC22, EXOC1, ZNF326, POGLUT1, FAM117B, CFAP210, RP11-462B18.1, ODR4, KMT5B,
NEMF, KIDINS220, CYP20A1, ZBBX, DNMT3A, KLHL24, PLEKHA3, GPX7, ZNF35, CLOCK, SCAF11, RASA2, ZNF292, CEP162, HSPBAP1, SPAST, CSRNP3, CFAP91, SF3B1, LCORL, ERBB4, MAP10, KAT6B, ZMYM5, AC069063.2,
TTC17, AXDND1, ZNF644, RP11-225N10.3, MAP9, ZNF542P, CEP57, PCM1, WDR19, RP11-216N14.7, RP11-115A14.1, MFSD8, ZNF84, USF3, PPP4R3B, MAP3K2, RP11-767N6.2, RNF168, RP11-333E13.2, CNOT6L, SUCO, RP11-301M17.2, TSLIG2, NOTCH2NLA, AC008171.1,
APPL1, RP11-182I10.2, KIAA0232, RYBP, PPP4R2, TUT4, RPL5P4, RP1-224A6.8, SPAG16, PARD3B, MRPL57P3, RP11-744O11.2, MARCHF7, BRD10, IGHVII-28-2, POU2F1, RP11-366M4.11, AC023271.1, IFNW1, GGNBP1, UTP14C, ZNF669, KDM5B, CFAP97, GPBP1,
TBL1XR1, CBLB, PABPC1P1, SP3, RP11-379B18.1, PHF14, RP11-330C7.3, FAM204BP, RPL31P20, KCNT2, HTR1F, CBX5P1, KATNBL1, SCYL3, ZNF124, CCNI, FBXO11, RP11-211A18.2, ZNF43, AC079807.3, RPL12P20, RP11-201O14.1, CCNT2, RP11-454F8.2, HOOK1,
CATSPERT, EEF1A1P32, AC006994.1, HNRNPDL, NDUFAF4P4, BTBD8, B3GALT2, DNAJB14, RPL21P32, RP11-83A24.1, ABI2, HSPE1P13, MAB21L2, AC069063.1, AC019070.1, RP1-21O18.3, RP11-767L7.1, SLC25A36, ZBTB41, RPL7P7, FCF1P7, RPS15AP6, FOXP1, USP53, CLK1,
DUTP1, MAP4K3, ROBO2, KIAA1143, RP11-397P13.6, RP11-201O14.2, HDAC1P2, EEF1B2P7, TRIM33, HNRNPLL, ZMYM6, FLVCR1, BPTF, AC097721.1, KLHL27, RP11-551G24.2, GAPDHP49, RP11-311B14.1, PLCH1, AC018463.4, TSPYL6, LDAH, GOLIM4, RP11-315D13.1, RPL23AP40,
RPS26P21, LRRIQ1, HSPE1P25, RNPC3, TRIP11, ZNF33A, MAML3, RP11-568G11.4, FOXN2, NREP, ARID2, CTB-179I1.3, RAPGEF2, MTRNR2L7, TBCK, AC104058.1, RP11-365D23.4, CEP135, ATRX, C3orf49, AC093826.1, GMCL1, EEF1B2P8, KMT2E, RP11-731J8.1,
TRNT1, RP11-553D4.2, CGGBP1, AC007919.19, NBPF14, HSPE1P27, RP11-4K3__A.3, RPL17P17, PTPN2P1, ZNF441, ATF7IP, ZC3H13, ORMDL1, NEK11, PTPN13, FABP2, MECOM, PTPN4, TXNP6, PDS5B, AC073052.1, EIF2S2P5, HMGN1P8, FTOP1, MIER1,
DEFB122, RP11-142L1.3, MOB1B, BMPR2, TCF12, ATP6V0E1P2, PPP1R9A, RP11-537E18.1, RP11-529H22.1, ELOCP19, PDIK1L, B3GALNT1P1, CYCSP4, CC2D2A, RP11-780M14.1, IFT54, PPP1CB, RP11-479F13.1, RP11-272L13.4, GSK3B, SPDYA, SERBP1P5, DNAJC19P5, NPHP3, RP11-588L15.1
